Organism: Homo sapiens
Source: Harmonizome dataset WikiPathways Pathways 2024
Set type: pathway
Association: protein-pathway associations from curated pathways
Measurement: association by literature curation

Genes (37):
- AKT1 (AKT serine/threonine kinase 1)
- BTK (Bruton tyrosine kinase)
- CRLF2 (cytokine receptor like factor 2)
- EIF4EBP1 (eukaryotic translation initiation factor 4E binding protein 1)
- FES (FES proto-oncogene, tyrosine kinase)
- FYN (FYN proto-oncogene, Src family tyrosine kinase)
- GAB2 (GRB2 associated binding protein 2)
- HCK (HCK proto-oncogene, Src family tyrosine kinase)
- IL7R (interleukin 7 receptor)
- JAK1 (Janus kinase 1)
- JAK2 (Janus kinase 2)
- LCK (LCK proto-oncogene, Src family tyrosine kinase)
- LYN (LYN proto-oncogene, Src family tyrosine kinase)
- MAP2K1 (mitogen-activated protein kinase kinase 1)
- MAP2K2 (mitogen-activated protein kinase kinase 2)
- MAPK1 (mitogen-activated protein kinase 1)
- MAPK14 (mitogen-activated protein kinase 14)
- MAPK3 (mitogen-activated protein kinase 3)
- MAPK8 (mitogen-activated protein kinase 8)
- MAPK9 (mitogen-activated protein kinase 9)
- NFKB1 (nuclear factor kappa B subunit 1)
- NFKB2 (nuclear factor kappa B subunit 2)
- NFKBIA (NFKB inhibitor alpha)
- PTPN11 (protein tyrosine phosphatase non-receptor type 11)
- RELA (RELA proto-oncogene, NF-kB subunit)
- RELB (RELB proto-oncogene, NF-kB subunit)
- RPS6 (ribosomal protein S6)
- SRC (SRC proto-oncogene, non-receptor tyrosine kinase)
- STAT1 (signal transducer and activator of transcription 1)
- STAT3 (signal transducer and activator of transcription 3)
- STAT4 (signal transducer and activator of transcription 4)
- STAT5A (signal transducer and activator of transcription 5A)
- STAT5B (signal transducer and activator of transcription 5B)
- STAT6 (signal transducer and activator of transcription 6)
- TEC (tec protein tyrosine kinase)
- TSLP (thymic stromal lymphopoietin)
- YES1 (YES proto-oncogene 1, Src family tyrosine kinase)

Set: Thymic stromal lymphopoietin TSLP signaling
Link: https://www.wikipathways.org/pathways/WP2203.html
